# clubfoot

Organism: Homo sapiens
Source: Harmonizome dataset DISEASES Text-mining Gene-Disease Association Evidence Scores
Set type: disease
Association: gene-disease associations from automated text-mining of biomedical literature
Measurement: association by text-mining

OMIM mapping confirmed by DO. [SN]. (Human Disease Ontology, DOID_11836)

Genes (102):
PITX1, TBX4, CHST14, MYH3, TNNT3, CHST8, COL9A1, HOXD13, HOXD10, TNNI2, TNNC2, ZNF664, GLI3, TPM2, SLC26A2, CHST3, MYH4, HOXC11, HOXD12, ZFYVE27, WNT7A, COL9A2, HOXC5, MED25, NACA,
FHL1, COL3A1, FKBP8, MYH8, CHRNG, MYH1, SYNE1, FLNB, FOXN3, MATR3, FREM1, EBP, PFDN4, ECEL1, RBM10, CFLAR, NCOR2, SNTA1, CNTN1, COL9A3, MYH2, PTER, CHRND, COL5A2, PIGN,
DOK7, CAND2, TNNT1, MYBPC1, EN1, RAPSN, COMP, SOX9, GDAP1, EED, DHCR24, YWHAE, MATN3, CHRNA1, IGFBP6, COL1A1, DSE, LMX1B, GDF5, PEPD, IGLV2-14, NAIP, MSX1, TPM3, PAFAH1B1,
SEMA3A, LMNA, GAP43, GYPE, FBN2, RUNX1T1, CYP2A6, HOXD9, ACTA1, EPHX1, HOXA9, PGRMC1, LIG3, MCM8, MMUT, APAF1, HNF1B, COL2A1, PKD1P6, AGO2, RYR1, CASP8, FBN1, SMN1, MYOG,
MLX, KMT2A
